Organism: Homo sapiens
Source: Enrichr library DisGeNET
Set type: genes associated with a disease
Resource: https://www.disgenet.org

Genes (32):
- ACTB (actin beta)
- ALMS1 (ALMS1 centrosome and basal body associated protein)
- BCS1L (BCS1 ubiquinol-cytochrome c reductase complex chaperone)
- EPCAM (epithelial cell adhesion molecule)
- FAN1 (FANCD2 and FANCI associated nuclease 1)
- KRAS (KRas proto-oncogene, GTPase)
- MLH1 (mutL homolog 1)
- MLH3 (mutL homolog 3)
- MSH2 (mutS homolog 2)
- MSH6 (mutS homolog 6)
- MT-CO1 (mitochondrially encoded cytochrome c oxidase I)
- MT-CO2 (mitochondrially encoded cytochrome c oxidase II)
- MT-CO3 (mitochondrially encoded cytochrome c oxidase III)
- MT-ND1 (mitochondrially encoded NADH dehydrogenase 1)
- MT-ND4 (mitochondrially encoded NADH dehydrogenase 4)
- MT-ND5 (mitochondrially encoded NADH dehydrogenase 5)
- MT-ND6 (mitochondrially encoded NADH dehydrogenase 6)
- MT-TF (mitochondrially encoded tRNA phenylalanine)
- MT-TH (mitochondrially encoded tRNA histidine)
- MT-TL1 (mitochondrially encoded tRNA leucine 1 (UUA/G))
- MT-TQ (mitochondrially encoded tRNA glutamine)
- MT-TS1 (mitochondrially encoded tRNA serine 1 (UCN))
- MT-TS2 (mitochondrially encoded tRNA serine 2 (AGU/C))
- MT-TW (mitochondrially encoded tRNA tryptophan)
- MYL2 (myosin light chain 2)
- PIK3CA (phosphatidylinositol-4,5-bisphosphate 3-kinase catalytic subunit alpha)
- PMS1 (PMS1 homolog 1, mismatch repair system component)
- PMS2 (PMS1 homolog 2, mismatch repair system component)
- POLG (DNA polymerase gamma, catalytic subunit)
- TGFBR2 (transforming growth factor beta receptor 2)
- TYMP (thymidine phosphorylase)
- VPS13A (vacuolar protein sorting 13 homolog A)

Gene set: Death in early adulthood
